RNPEPL1
Homo sapiens, miEAA, NPInter mature

microRNAs (17):
hsa-miR-103a-2-5p hsa-miR-107 hsa-miR-124-3p hsa-miR-128-3p hsa-miR-138-2-3p hsa-miR-199a-5p hsa-miR-199b-5p hsa-miR-216a-3p hsa-miR-224-5p hsa-miR-296-3p hsa-miR-3166 hsa-miR-326 hsa-miR-330-3p hsa-miR-3681-3p hsa-miR-506-3p hsa-miR-644a hsa-miR-760
